abnormal thrombosis
Homo sapiens, Harmonizome dataset GWASdb SNP-Phenotype Associations

Venous or arterial thrombosis (formation of blood clots) of spontaneous nature and which cannot be fully explained by acquired risk (e.g. atherosclerosis). (Human Phenotype Ontology, HP_0001977)

Link: http://jjwanglab.org/gwasdb/gwasdb2/gwasdb2/go_trait/HP:0001977
Set type: phenotype
Association: gene-phenotype associations by manual GWAS curation
Measurement: genetic association by data aggregation from genome-wide association and other genetic association studies

Genes (62):
F7, ABO, F10, SURF4, F5, HNF4A, PROCR, GCKR, BLZF1, NME7, VWF, CACFD1, ADAMTS13, F11, FGG, FGA, SURF2, C4BPB, AK4, ZC3H3, YEATS4, FAM228A, ARHGEF28, EFEMP1, PLXNA4,
CHRM3, DLC1, PAPPA2, APOA5, SMIM23, PCMTD1, DNAI3, FGF14, MGLL, FBXO15, RSAD2, NAALADL2, CYP4V2, ZPR1, PRKCQ, KLKB1, BUD13, LOC339166, EPB41L4A, F2, ASIC2, PCDH9, OTUD7A, SUSD1, STAB2,
GRIN2B, SELP, NOTCH4, ANKRD6, CDH2, CCDC181, VAV2, TSPAN15, ANO5, ESR1, DBH, NRG1
